Gene set: PMC8851354-Table 5.xlsx-FUS-DDIT3 Reg FD-bound-Supplementary Table 5 Genes Regulated By FUS-DDIT3 That Are FUS-DDIT3 Targets In MLS 402-91 Cells DDIT3
Species: Homo sapiens
Database: Enrichr library Rummagene transcription factors
Study: PMC8851354
Set type: gene sets mined from supplementary tables of open-access papers
Resource: https://rummagene.com/

Genes (609):
ABL1, ACAA2, ACOT1, ACOT2, ACP7, ACTN2, ADAM12, ADAM19, ADAM9, ADGRE2, ADGRE5, ADGRL4, ADIPOR1, ADTRP, AEN, AIFM2, AIM2, AJAP1, AKAP12, ALDH2, ALOXE3, ALPK1, AMIGO2, ANKRD28, ANPEP,
ANTXR1, ANXA10, ANXA3, AP1M2, AP3S1, APOL1, APOL2, ARFGEF1, ARFIP1, ARHGEF2, ARID1B, ARL14EPL, ARL4C, ARMCX2, ARPC4, ARRDC1, ASB9, ASNS, ATAD2, ATF3, ATP10D, ATP1B1, ATP2B1, BACH1, BCAR1,
BCL11B, BCL2A1, BCL2L1, BCL6, BDH1, BDKRB2, BEX1, BEX2, BHLHE40, BICC1, BMAL1, BMERB1, BNC2, BNIP3L, BRAT1, BST2, C1R, CAPG, CASP4, CASP5, CBFB, CBLB, CCDC18, CCDC80, CD274,
CD44, CD82, CD99L2, CDCA7, CDH11, CDH4, CEMIP, CENPE, CEP83, CFAP97, CGGBP1, CHST12, CIITA, CKAP2, CLDND1, CLIC4, CLMN, CLTA, CLU, CMBL, CNTRL, COG3, COL15A1, COL17A1, COL22A1,
COL4A2, COL4A6, COL6A3, COMMD10, COPS2, CORO1B, COX5A, CPS1, CRABP2, CSF1, CSF1R, CSGALNACT1, CSPG4, CTHRC1, CTNNAL1, CTSB, CXADR, CYB561, CYBRD1, CYP1A1, CYSTM1, DCLK1, DCT, DCUN1D5, DDR2,
DDX3Y, DDX60, DESI1, DGKI, DHRS3, DHX58, DLC1, DMKN, DNAH6, DPYD, DSE, DUS3L, DUSP14, EBI3, EDIL3, EEIG1, EFEMP1, EFEMP2, EFNA5, EFR3B, EIF5A2, EML2, EMP1, ENPP1, ENTPD4,
EPAS1, EPHB1, ETV1, FAM174A, FAM20C, FAM222B, FAM241B, FAM3A, FAR2, FBN1, FBXL4, FBXO32, FCRLB, FER, FGD6, FGF12, FHL2, FHOD3, FILIP1, FKBP7, FKBP9, FLNC, FLOT1, FLT1, FMN2,
FMNL2, FN1, FNDC3B, FOXK1, FRMD6, FSCN1, FSTL1, FZD6, GALNT15, GALNT16, GBE1, GBP1, GBP2, GBP3, GCC2, GCLM, GDF15, GFPT2, GLRX, GNA12, GNG2, GNGT2, GPC6, GPRC5A, GTF3A,
GUF1, H6PD, HBEGF, HBP1, HECW2, HERPUD1, HHAT, HIF1A, HIP1, HIVEP2, HKDC1, HLA-DMA, HLA-DMB, HMOX2, HPS4, HSPA12A, HSPA13, HTR1D, HTRA1, HYCC1, ICAM1, ID1, ID2, IFNGR1, IFT74,
IGFBP7, IL1A, IL1B, IL24, IL2RB, IL6R, IL7R, ILDR2, IMP3, INHBA, INPP5D, INSC, IRAK2, IRF2BP2, IRS1, ISCU, ISG20, ITGA1, ITGA4, ITGB1, ITGB2, ITPRID2, JAG1, JUP, KAT6A,
KCNN3, KHK, KIAA1217, KIFC3, KIT, KLF9, KLHL24, KLHL26, KLHL5, KNL1, KRT7, KRT8, KRT80, KRT81, LAMA4, LAT2, LDLRAP1, LHFPL2, LHX6, LIF, LIMA1, LIMCH1, LIPA, LIPG, LMNA,
LMO4, LMO7, LNPEP, LPCAT2, LPIN3, LPXN, LRP12, LRRC15, LRRC20, LRRC4C, LTBP2, LYPD1, MAGEC2, MAOA, MAP4K4, MARCHF3, MAT1A, MATCAP2, MB21D2, MBNL1, MBOAT2, MCF2L, MDGA2, MED10, MERTK,
MIEN1, MITF, MME, MMP1, MMP2, MMP9, MNDA, MOAP1, MOB3B, MORC3, MPP1, MRPS34, MSL1, MTMR10, MTMR14, MUC13, MYBL1, MYLK, MYO5B, MYO7B, NAMPT, NAV3, NCALD, NCAM1, NCF2,
NCKAP5, NCOA7, NDST1, NECTIN3, NECTIN4, NEFL, NEGR1, NET1, NFRKB, NHSL2, NKX2-5, NLRC5, NME7, NMI, NMT2, NNT, NOC4L, NOTCH2, NOX4, NPAS2, NR3C1, NR4A1, NRCAM, NREP, NRIP3,
NRP2, NRXN3, NSUN5, NSUN5P2, NT5E, NUDC, OCLN, OGDHL, OGFRL1, OLFML3, OPA3, OSGIN1, OXR1, P4HA1, PAN3, PAPSS2, PAQR7, PARL, PCK2, PCOLCE2, PDGFC, PDGFRB, PDLIM1, PDLIM3, PDS5A,
PDZD2, PEAK1, PELI2, PFDN1, PFKFB2, PFN1, PHGDH, PHLDA1, PHLDB2, PIAS4, PIERCE1, PLCH1, PLD1, PLEK2, PLEKHA7, PLK2, PLOD2, PLS1, PLXNA4, PMEL, PMEPA1, PNMA2, POC1B, POLR3H, PPA2,
PPIL4, PPM1H, PPP1R9A, PPP3CA, PRDM1, PRIMPOL, PSAT1, PTK7, PTP4A1, PTPN12, PTPN14, PTPRE, PTPRR, PTPRS, PTS, PXK, PYHIN1, QKI, QPRT, QSOX1, RAB27A, RAB27B, RAB28, RAB2A, RAD50,
RASA1, RASSF3, RB1, RBM26, RBMS1, RBMS3, RFX8, RGS4, RHBDD1, RHBDF2, RILPL2, RIN2, RIPK4, RITA1, RNF43, ROBO1, RPL22L1, RPS19BP1, RPS4X, RTN1, RUNX2, S100A11, SAMD3, SCARB2, SCCPDH,
SCG5, SCYL1, SDC1, SEC23A, SEMA3B, SEMA5A, SENP7, SERPINB2, SERPINB8, SERPINE1, SESN2, SH3PXD2A, SH3RF1, SHC4, SHROOM2, SIGMAR1, SIRT6, SKIL, SLC14A1, SLC1A3, SLC22A15, SLC25A19, SLC25A25, SLC25A37, SLC25A45,
SLC26A4, SLC35B2, SLC35F6, SLC38A1, SLC39A10, SLC44A1, SLC4A7, SLC67A1, SMAD1, SMAD3, SMIM14, SMPDL3B, SNAI2, SNX16, SNX7, SNX9, SORBS2, SOX7, SPIRE1, SPOCK1, SPP1, SPRY4, SPTBN5, SQSTM1, SRGN,
ST3GAL6, ST8SIA1, STARD13, STEAP3, STK17B, STK38L, STX1A, STXBP2, SUSD1, SYT14, SYTL2, SYTL3, SYTL5, TACC2, TAP2, TBC1D2, TBC1D23, TBCB, TBL1XR1, TCEAL1, TCF7L2, TCTN1, TDO2, TENM2, TEX29,
TFAP2C, TGFBR2, TGM2, THBS1, THBS2, THEMIS2, TIAM1, TIMM44, TMC6, TMCO4, TMEM132B, TMEM156, TMEM200A, TMEM25, TMEM255B, TMEM41B, TMEM42, TMEM68, TMSB4X, TMX3, TNC, TNFRSF11B, TNFRSF19, TNFRSF9, TNFSF15,
TNFSF8, TNS3, TOLLIP, TP53I11, TPO, TRIB2, TRIM59, TRIML2, TRIQK, TRMT11, TRMT61A, TRPM2, TRPS1, TSC22D1, TSC22D3, TSHZ3, TSPAN1, TSPAN5, TUBE1, TUT7, UAP1, UBR3, UBXN2A, UGGT2, UNC13D,
USP2, USP39, USPL1, UTP18, VAT1, VAT1L, VCAN, VDR, VEGFA, VEPH1, WFDC3, WHRN, WNK4, WNT5A, WSCD1, XRN2, ZBTB38, ZC3H3, ZDHHC13, ZEB2, ZFP36L1, ZMIZ1, ZNF318, ZNF341, ZNF385B,
ZNF516, ZNF521, ZNF557, ZNF558, ZNF618, ZNF786, ZNF827, ZNF880, ZNHIT2
